Organism: Mus musculus
Source: MSigDB 2026.2.Mm, GO biological process

Members (31):
- 4933405O20Rik (RIKEN cDNA 4933405O20 gene)
- Aco2 (aconitase 2, mitochondrial)
- Col6a1 (collagen, type VI, alpha 1)
- Cs (citrate synthase)
- Csl (citrate synthase like)
- Dlat (dihydrolipoamide S-acetyltransferase)
- Dld (dihydrolipoamide dehydrogenase)
- Dlst (dihydrolipoamide S-succinyltransferase)
- Fh1 (fumarate hydratase 1)
- Idh1 (isocitrate dehydrogenase 1 (NADP+), soluble)
- Idh2 (isocitrate dehydrogenase 2 (NADP+), mitochondrial)
- Idh3a (isocitrate dehydrogenase 3 (NAD+) alpha)
- Idh3b (isocitrate dehydrogenase 3 (NAD+) beta)
- Idh3g (isocitrate dehydrogenase 3 (NAD+), gamma)
- L2hgdh (L-2-hydroxyglutarate dehydrogenase)
- Mdh1 (malate dehydrogenase 1, NAD (soluble))
- Mdh1b (malate dehydrogenase 1B, NAD (soluble))
- Mdh2 (malate dehydrogenase 2, NAD (mitochondrial))
- Mrps36
- Ndp (Norrie disease (pseudoglioma) (human))
- Nit2 (nitrilase family, member 2)
- Ogdh (oxoglutarate (alpha-ketoglutarate) dehydrogenase (lipoamide))
- Ogdhl (oxoglutarate dehydrogenase-like)
- Sdha (succinate dehydrogenase complex, subunit A, flavoprotein (Fp))
- Sdhaf2 (succinate dehydrogenase complex assembly factor 2)
- Sdhb (succinate dehydrogenase complex, subunit B, iron sulfur (Ip))
- Sdhc (succinate dehydrogenase complex, subunit C, integral membrane protein)
- Sdhd (succinate dehydrogenase complex, subunit D, integral membrane protein)
- Sucla2 (succinate-Coenzyme A ligase, ADP-forming, beta subunit)
- Suclg1 (succinate-CoA ligase, GDP-forming, alpha subunit)
- Suclg2 (succinate-Coenzyme A ligase, GDP-forming, beta subunit)

Gene set: GOBP_TRICARBOXYLIC_ACID_CYCLE
tricarboxylic acid cycle
Exact source: GO:0006099
